Organism: Homo sapiens
Source: Harmonizome dataset GeneSigDB Published Gene Signatures
Set type: PubMedID
Association: gene-PubMedID associations by PubMedID of publication reporting gene signature
Measurement: association by data aggregation

Genes (106):
BTG1, PUM3, FOSL2, PDE4B, PRKAR1A, SMAD3, HLA-A, BYSL, HTRA1, KANK1, WDR43, SEPHS2, DUSP4, PPBP, CREM, SDC4, RPL11, CCL2, CLINT1, IQGAP1, LMO2, MSMO1, FCGR2A, MYB, TCF4,
TAF7, NOP2, SRF, CHKA, JOSD1, GNA13, PDCD2, GOLIM4, DHCR24, FPR2, SPN, PIM1, ARF6, INHBA, PPARD, MMP19, GFI1, TRIM14, MYBPH, RRS1, CXCL2, GPC1, EIF3A, CD180, CUL2,
ZEB1, FPGS, CCNA1, GPR183, NR4A1, ISG20, KYNU, DNAJC2, ALCAM, CD300C, IL1B, DDX21, CDK4, TGFBI, RBM25, MYO1E, HIF1A, IER3, FCAR, CSK, RAB32, CD44, GK, ADRB2, IQGAP2,
RGS2, ITGAX, PSEN2, MCL1, GPR18, SMOX, MARF1, OLR1, PLA2G4A, CD48, PLAUR, LAMB3, MARCKS, ZFP36, CYTH1, C5AR1, HCFC1, OSM, GNA15, SFSWAP, MNDA, UMPS, NOLC1, HLA-E, FCGR1A,
MAP2K3, LDLR, HMGCR, LTBR, DAXX, FOS

Gene set: 16269079-TableS4
Study: PMID:16269079
Link: http://genesigdb.org/genesigdb/signaturedetail.jsp?signatureId=16269079-TableS4
